Organism: Homo sapiens
Source: miEAA, GO Annotations indirect mature

microRNAs (168):
hsa-miR-10a-5p hsa-miR-6727-3p hsa-miR-4745-3p hsa-miR-4686 hsa-miR-6778-3p hsa-miR-3150a-3p hsa-miR-4667-5p hsa-miR-1-5p hsa-miR-125a-5p hsa-miR-132-3p hsa-miR-874-3p hsa-miR-4756-3p hsa-miR-22-3p hsa-miR-127-3p hsa-miR-6876-5p hsa-miR-206 hsa-miR-6875-5p hsa-miR-5192 hsa-miR-607 hsa-miR-6844 hsa-miR-552-3p hsa-miR-6129 hsa-miR-3126-5p hsa-miR-30a-5p hsa-miR-3179
hsa-miR-3199 hsa-miR-4533 hsa-miR-93-5p hsa-miR-6834-5p hsa-miR-449a hsa-miR-1976 hsa-miR-3175 hsa-miR-532-3p hsa-miR-615-3p hsa-miR-455-3p hsa-miR-204-5p hsa-miR-320a-3p hsa-miR-1538 hsa-miR-26a-5p hsa-miR-92a-3p hsa-miR-512-5p hsa-miR-4710 hsa-miR-8089 hsa-miR-7515 hsa-let-7a-5p hsa-miR-429 hsa-miR-1343-5p hsa-miR-15a-5p hsa-miR-26b-5p hsa-miR-4527
hsa-miR-17-3p hsa-miR-764 hsa-miR-4301 hsa-miR-182-5p hsa-miR-186-5p hsa-miR-6772-3p hsa-miR-2467-3p hsa-miR-1226-5p hsa-miR-29b-3p hsa-miR-34a-5p hsa-miR-302b-3p hsa-miR-9-5p hsa-miR-675-5p hsa-miR-765 hsa-miR-2114-3p hsa-miR-6849-3p hsa-miR-30c-5p hsa-miR-320c hsa-miR-6822-5p hsa-miR-4644 hsa-miR-4700-5p hsa-miR-6732-5p hsa-miR-4747-3p hsa-miR-520h hsa-miR-6783-5p
hsa-miR-200c-3p hsa-miR-125a-3p hsa-miR-4751 hsa-miR-6130 hsa-miR-8063 hsa-miR-19b-3p hsa-miR-124-3p hsa-miR-625-3p hsa-miR-4698 hsa-miR-4531 hsa-miR-7855-5p hsa-miR-4510 hsa-miR-6734-5p hsa-miR-4740-3p hsa-miR-502-5p hsa-miR-324-5p hsa-miR-1252-5p hsa-miR-5196-5p hsa-miR-6787-5p hsa-miR-939-5p hsa-miR-365b-5p hsa-miR-1236-3p hsa-miR-620 hsa-miR-3622b-5p hsa-miR-4747-5p
hsa-miR-4476 hsa-miR-548o-3p hsa-miR-1205 hsa-miR-16-5p hsa-miR-587 hsa-miR-6881-5p hsa-miR-4306 hsa-miR-30a-3p hsa-miR-6503-5p hsa-miR-200b-3p hsa-miR-3158-5p hsa-miR-513c-3p hsa-miR-1-3p hsa-miR-513a-3p hsa-miR-4722-3p hsa-miR-4731-5p hsa-miR-214-3p hsa-miR-4536-5p hsa-miR-335-5p hsa-miR-365a-5p hsa-miR-6757-5p hsa-miR-8052 hsa-miR-449b-5p hsa-miR-6825-5p hsa-miR-4282
hsa-miR-1908-5p hsa-miR-6126 hsa-miR-210-3p hsa-miR-3149 hsa-miR-6820-5p hsa-miR-6750-5p hsa-miR-5589-5p hsa-miR-1270 hsa-miR-1224-5p hsa-miR-185-5p hsa-miR-4279 hsa-miR-766-5p hsa-miR-3606-3p hsa-miR-3154 hsa-miR-6127 hsa-miR-4783-5p hsa-miR-5004-5p hsa-miR-1323 hsa-miR-3156-3p hsa-miR-582-3p hsa-miR-3678-3p hsa-miR-96-5p hsa-miR-663a hsa-miR-6133 hsa-miR-671-5p
hsa-miR-615-5p hsa-miR-6823-3p hsa-miR-6841-3p hsa-miR-7106-5p hsa-miR-6763-5p hsa-miR-381-3p hsa-miR-4493 hsa-miR-1184 hsa-miR-500b-3p hsa-miR-6747-3p hsa-miR-24-3p hsa-miR-1915-5p hsa-miR-555 hsa-miR-613 hsa-miR-6516-5p hsa-miR-140-5p hsa-miR-19a-3p hsa-let-7c-5p

microRNA set: negative regulation of myotube differentiation (GO:0010832)
